corneal topography
Homo sapiens, Harmonizome dataset GAD Gene-Disease Associations

The measurement of curvature and shape of the anterior surface of the cornea using techniques such as keratometry, keratoscopy, photokeratoscopy, profile photography, computer-assisted image processing and videokeratography. This measurement is often applied in the fitting of contact lenses and in diagnosing corneal diseases or corneal changes including keratoconus, which occur after keratotomy and keratoplasty. (Experimental Factor Ontology, EFO_0004345)

Set type: disease
Association: gene-disease associations curated from genetic association studies
Measurement: genetic association by data aggregation from genome-wide association and other genetic association studies

Genes (1):
- MTOR (mechanistic target of rapamycin kinase)
